Phenotype: skeletal muscle fiber degeneration
Species: Mus musculus
Database: Mouse Genome Informatics, Mammalian Phenotype annotations of single-gene genotypes
Description: pathological deterioration of skeletal muscle fiber tissue, often accompanied by loss of function
Identifier: MP:0009412
Synonyms: skeletal muscle fibre degeneration
Parent terms: is a abnormal skeletal muscle fiber morphology; is a skeletal muscle degeneration

Genes whose perturbation gives this phenotype (22):
- Ank1 (ankyrin 1, erythroid): Ank1<tm1Vso>/Ank1<tm1Vso> PMID:25354526
- Asnsd1 (asparagine synthetase domain containing 1): Asnsd1<Gt(OST460318)Lex>/Asnsd1<Gt(OST460318)Lex> PMID:32638637
- Bag3 (BCL2-associated athanogene 3): Bag3<Gt(OST16086)Lex>/Bag3<Gt(OST16086)Lex> PMID:16936253
- Cfl2 (cofilin 2, muscle): Cfl2<tm1.1Itl>/Cfl2<tm1.1Itl> PMID:22343409
- Coq8a (coenzyme Q8A): Coq8a<tm1.1Ics>/Coq8a<tm1.1Ics> PMID:27499294
- Des (desmin): Des<tm1.1Ccrs>/Des<tm1.1Ccrs> PMID:25394388
- Dmd (dystrophin, muscular dystrophy): Dmd<tm1.1Khan>/Y PMID:15694376; Dmd<mdx-2Cv>/Y PMID:2919177; Dmd<mdx-3Cv>/Y PMID:2919177; 5 more
- Dysf (dysferlin): Dysf<tm1Kcam>/Dysf<tm1Kcam> PMID:12736685; Dysf<prmd>/Dysf<prmd> PMID:15254015
- Epg5 (ectopic P-granules 5 autophagy tethering factor): Epg5<tm1Ygz>/Epg5<tm1Ygz> PMID:23479740
- Fkrp (fukutin related protein): Fkrp<tm1Itl>/Fkrp<tm1Itl> PMID:20675713
- Flnc (filamin C, gamma): Flnc<tm1.1Rsdf>/Flnc<+> PMID:26472074
- Hprt1 (hypoxanthine phosphoribosyltransferase 1): Hprt1<tm1(MAPT)Dph>/Y PMID:27297240
- Hspb8 (heat shock protein family B (small) member 8): Hspb8<tm1Vti>/Hspb8<tm1Vti> PMID:28780615
- Klhl31 (kelch-like 31): Klhl31<em1Eno>/Klhl31<em1Eno> PMID:28872460
- Large1 (LARGE xylosyl- and glucuronyltransferase 1): Large1<myd>/Large1<myd> PMID:7602333
- Myh4 (myosin, heavy polypeptide 4, skeletal muscle): Myh4<arl>/Myh4<arl> PMID:22199023
- Myof (myoferlin): Myof<tm1Mcn>/Myof<tm1Mcn> PMID:16280346
- Pfkm (phosphofructokinase, muscle): Pfkm<tm1Fbos>/Pfkm<tm1Fbos> PMID:19696889
- Ryr1 (ryanodine receptor 1, skeletal muscle): Ryr1<em1Zor>/Ryr1<em2Zor> PMID:31044239; Ryr1<em1Zor>/Ryr1<+> PMID:30689883
- Sgcb (sarcoglycan, beta (dystrophin-associated glycoprotein)): Sgcb<tm1Oza>/Sgcb<tm1Oza> PMID:10441321
- Synm (synemin, intermediate filament protein): Synm<tm1.1Ics>/Synm<tm1.1Ics> PMID:25179606
- Zfp106 (zinc finger protein 106): Zfp106<em1Blk>/Zfp106<em1Blk> PMID:28072389; Zfp106<tm1b(KOMP)Wtsi>/Zfp106<tm1b(KOMP)Wtsi> PMID:28072389
